# GPHN

Organism: Homo sapiens
Source: miEAA, NPInter mature

microRNAs (59):
hsa-miR-100-3p, hsa-miR-593-3p, hsa-miR-4315, hsa-miR-3129-5p, hsa-miR-1205, hsa-miR-199b-3p, hsa-miR-320c, hsa-miR-320b, hsa-miR-130a-3p, hsa-miR-425-3p, hsa-miR-19b-1-5p, hsa-miR-301a-3p, hsa-miR-190b-5p, hsa-miR-4254, hsa-miR-3153, hsa-miR-526b-3p, hsa-miR-186-3p, hsa-miR-1909-3p, hsa-miR-4251, hsa-miR-1271-5p, hsa-miR-1976, hsa-miR-299-3p, hsa-miR-106b-3p, hsa-miR-182-3p, hsa-miR-4279,
hsa-miR-183-3p, hsa-miR-190a-5p, hsa-miR-454-3p, hsa-miR-455-3p, hsa-miR-3138, hsa-miR-586, hsa-miR-545-3p, hsa-miR-539-5p, hsa-miR-3666, hsa-miR-130b-3p, hsa-miR-371a-3p, hsa-miR-320a-3p, hsa-miR-330-3p, hsa-miR-320d, hsa-miR-301b-3p, hsa-miR-138-2-3p, hsa-miR-548p, hsa-miR-1304-5p, hsa-miR-519e-3p, hsa-miR-629-3p, hsa-miR-3130-3p, hsa-miR-448, hsa-miR-153-3p, hsa-miR-96-3p, hsa-miR-3133,
hsa-miR-9-3p, hsa-miR-1270, hsa-miR-93-3p, hsa-miR-4299, hsa-miR-196b-3p, hsa-miR-218-2-3p, hsa-miR-199a-3p, hsa-miR-370-3p, hsa-miR-4295
